# regulation of lipid catabolic process

Organism: Homo sapiens
Source: Harmonizome dataset GO Biological Process Annotations 2015
Set type: biological process

Any process that modulates the frequency, rate, or extent of the chemical reactions and pathways resulting in the breakdown of lipids. (Gene Ontology, GO_0050994)

Genes (43):
- AADAC (arylacetamide deacetylase)
- ABCD2 (ATP binding cassette subfamily D member 2)
- ABHD5 (abhydrolase domain containing 5, lysophosphatidic acid acyltransferase)
- ADORA1 (adenosine A1 receptor)
- ADRA2A (adrenoceptor alpha 2A)
- AKT1 (AKT serine/threonine kinase 1)
- AKT2 (AKT serine/threonine kinase 2)
- ANGPTL3 (angiopoietin like 3)
- APOA1 (apolipoprotein A1)
- APOA2 (apolipoprotein A2)
- APOA5 (apolipoprotein A5)
- APOC1 (apolipoprotein C1)
- APOC2 (apolipoprotein C2)
- APOC3 (apolipoprotein C3)
- BSCL2 (BSCL2 lipid droplet biogenesis associated, seipin)
- CIDEA (cell death inducing DFFA like effector a)
- CNR1 (cannabinoid receptor 1)
- CPT1A (carnitine palmitoyltransferase 1A)
- CRTC3 (CREB regulated transcription coactivator 3)
- FABP1 (fatty acid binding protein 1)
- GPLD1 (glycosylphosphatidylinositol specific phospholipase D1)
- HCAR2 (hydroxycarboxylic acid receptor 2)
- IL1B (interleukin 1 beta)
- INS (insulin)
- IRS1 (insulin receptor substrate 1)
- IRS2 (insulin receptor substrate 2)
- LDLR (low density lipoprotein receptor)
- LONP2 (lon peptidase 2, peroxisomal)
- MTOR (mechanistic target of rapamycin kinase)
- PDE3B (phosphodiesterase 3B)
- PIK3CG (phosphatidylinositol-4,5-bisphosphate 3-kinase catalytic subunit gamma)
- PLIN5 (perilipin 5)
- PNPLA2 (patatin like domain 2, triacylglycerol lipase)
- PPARA (peroxisome proliferator activated receptor alpha)
- PRKAA1 (protein kinase AMP-activated catalytic subunit alpha 1)
- PRKCD (protein kinase C delta)
- PRKCE (protein kinase C epsilon)
- RARRES2 (retinoic acid receptor responder 2)
- SCARB1 (scavenger receptor class B member 1)
- THRA (thyroid hormone receptor alpha)
- TNF (tumor necrosis factor)
- TWIST1 (twist family bHLH transcription factor 1)
- TYSND1 (trypsin like peroxisomal matrix peptidase 1)

Link: http://amigo.geneontology.org/amigo/term/GO:0050994
